Relations of Homo sapiens PLEKHO2 in curated interaction databases, through Pathway Commons

PLEKHO2 interacts with ANAPC7 (BioGRID) [PMID 26186194]; APP (BioGRID) [PMID 21832049]; AURKB (BioGRID) [PMID 31586073]; BBS7 (BioGRID) [PMID 26186194]; CAPZA1 (IntAct/BioGRID) [PMID 26186194, 28514442, 33961781]; CAPZA2 (IntAct/BioGRID) [PMID 26186194, 28514442, 33961781]; CAPZB (IntAct/BioGRID) [PMID 26186194, 28514442, 33961781, 35271311]; CCNC (IntAct/BioGRID) [PMID 32296183]; CDC20 (BioGRID) [PMID 26186194]; CDH1 (BioGRID) [PMID 25468996]; CENPJ (IntAct/BioGRID) [PMID 26186194, 28514442, 33961781]; FAAP100 (IntAct/BioGRID) [PMID 26186194, 28514442]; FAM184A (IntAct/BioGRID) [PMID 26186194, 28514442, 33961781]; FLAD1 (IntAct/BioGRID) [PMID 26186194, 28514442, 33961781]; KIF3A (BioGRID) [PMID 33961781]; MAP3K6 (IntAct/BioGRID) [PMID 26186194, 28514442, 33961781]; MTDH (BioGRID) [PMID 22199357]; PLTP (BioGRID) [PMID 33961781]; PPP2R2D (IntAct/BioGRID) [PMID 26186194, 28514442, 33961781]; RAB11A (BioGRID) [PMID 37232246]; RAB25 (BioGRID) [PMID 37232246]; RHOB (BioGRID) [PMID 34079125]; RHOF (BioGRID) [PMID 31871319]; RIGI (BioGRID) [PMID 32513696]; RNF20 (IntAct/BioGRID) [PMID 26186194, 28514442, 33961781].
PLEKHO2 interacts with RNF40 (BioGRID) [PMID 26186194]; TACC3 (IntAct/BioGRID) [PMID 26186194, 28514442, 33961781]; TOP3B (BioGRID) [PMID 35748872]; TWF1 (IntAct) [PMID 20360068]; UBR2 (IntAct/BioGRID) [PMID 26186194, 28514442, 33961781]; VEZT (IntAct/BioGRID) [PMID 26186194, 28514442, 33961781]; YWHAB (IntAct/BioGRID) [PMID 28514442, 33961781]; YWHAE (BioGRID) [PMID 19608861]; YWHAZ (IntAct/BioGRID) [PMID 28514442, 33961781]; ZMYM6 (IntAct/BioGRID) [PMID 26186194, 28514442, 33961781].